# proline-rich region binding

Organism: Canis lupus familiaris
Source: Gene Ontology annotations
Aspect: molecular function
Evidence codes: IBA biological aspect of ancestor; IEA electronic annotation

Binding to a proline-rich region, i.e. a region that contains a high proportion of proline residues, in a protein.

Genes annotated directly (1):
- GAREM1 (GRB2 associated regulator of MAPK1 subtype 1): enables, IBA; IEA

Genes annotated directly: enables, IEA (8):
WBP4 ABL1 TCERG1 APBB1 YAP1 CYLD BAIAP2L1 NEDD4

Identifier: GO:0070064
Parent terms: is a protein binding
